# optic choroid vascular plexus

Organism: Danio rerio
Source: Alliance of Genome Resources curated wild-type expression
Aspect: zebrafish anatomy

Is an ocular vasculature that develops adjacent to the pigment epithelium of the eye. The optic choroid vascular plexus develops from the primitive mesencephalic artery. Initially blood enters from the mesencephalic central artery, and the dorsal ciliary vein. The plexus drains via the ophthalmic vein. The plexus supplies blood to the retina.

Genes expressed here (1):
- nrp2b (neuropilin 2b): (Larval:Days 7-13, RNA in situ) PMID:33595613

Identifier: ZFA:0005094
Synonyms: choroid vasculature; CVP
Parent terms: is a anatomical entity; is a mature plexus; is a ocular blood vessel; part of optic choroid
